Factor: PRDM6 (PR/SET domain 6)
Species: Homo sapiens
Database: GTRD 20.06
Method: at least one ChIP-seq meta-cluster of the factor in the promoter, -1000 to +100 bp from the transcription start site

Bound genes (2424):
A2ML1, AAGAB, AARSD1, ABCA15P, ABHD17C, ABL1, ABLIM1, ABRACL, AC004080.2, AC004241.4, AC004870.4, AC005104.1, AC005342.1, AC005540.1, AC005597.1, AC006148.1, AC006159.2, AC006504.7, AC006974.2, AC007496.1, AC007563.2, AC008507.2, AC008522.1, AC008764.2, AC008840.1,
AC008957.3, AC009133.4, AC009159.2, AC009166.1, AC009509.2, AC010273.3, AC010327.5, AC010883.1, AC010997.3, AC011518.1, AC012368.1, AC012409.1, AC012531.1, AC013394.1, AC015813.1, AC015849.2, AC016831.1, AC018442.2, AC021242.3, AC022146.2, AC022395.1, AC022447.2, AC022509.4, AC022916.1, AC023034.2,
AC023389.1, AC023794.6, AC024475.1, AC024940.6, AC025031.4, AC025370.1, AC025437.3, AC025437.5, AC025754.1, AC026124.2, AC026401.1, AC026688.2, AC026765.2, AC027088.2, AC027682.4, AC034102.3, AC037486.1, AC040170.1, AC040904.1, AC048344.4, AC060766.4, AC063962.1, AC067817.1, AC068057.1, AC068418.1,
AC068726.1, AC068790.2, AC069213.1, AC073283.2, AC073530.1, AC073957.2, AC074286.1, AC078880.1, AC078882.1, AC078922.1, AC079793.1, AC080013.3, AC084346.1, AC087235.2, AC090116.1, AC090181.2, AC091185.1, AC091979.1, AC092067.1, AC092171.4, AC092675.1, AC092839.2, AC093911.1, AC095057.2, AC099066.1,
AC099554.1, AC099811.1, AC103702.1, AC104506.1, AC104564.4, AC104695.4, AC104794.2, AC104984.2, AC105389.1, AC106706.1, AC106791.2, AC108482.1, AC108751.4, AC110792.3, AC113192.3, AC113398.2, AC114928.1, AC115102.1, AC118755.1, AC124016.2, AC124067.1, AC124067.2, AC124067.4, AC124276.1, AC127894.1,
AC131254.2, AC135371.1, AC243654.3, AC243773.2, ACACA, ACAD11, ACADM, ACAT2, ACOT7, ACSS1, ACTRT3, ACVR1, ACVR2A, ADAMTS6, ADAR, ADARB1, ADD3, ADGRA2, ADGRA3, ADGRF5, ADGRG6, ADGRL2, ADPRHL1, AF129408.1, AFP,
AGFG1, AGL, AGPS, AGTPBP1, AHCYL1, AHCYL2, AIG1, AIRIM, AKAP13, AKAP2, AKAP6, AKT2, AKT3, AL022310.1, AL023581.1, AL031666.3, AL035658.1, AL049539.1, AL049648.1, AL049651.2, AL049794.2, AL078645.1, AL117332.1, AL117341.1, AL121583.1,
AL121759.2, AL121790.2, AL122010.1, AL133304.1, AL133410.1, AL133445.2, AL135787.1, AL136115.1, AL136298.1, AL137009.1, AL137802.2, AL138831.2, AL138921.2, AL139099.1, AL157392.3, AL157400.5, AL160262.1, AL161640.1, AL161729.1, AL161937.1, AL162464.1, AL162726.1, AL353743.2, AL354919.1, AL355112.1,
AL355297.2, AL355297.3, AL356289.1, AL357078.1, AL358115.1, AL359880.1, AL359915.1, AL360169.1, AL360268.1, AL365295.1, AL392172.1, AL450344.2, AL512791.1, AL592431.1, AL627171.1, AL645608.1, AL645941.1, AL732292.2, ALDH1A2, ALDH3A2, ALDOA, ALOX15, ALOXE3, ALPK1, AMACR,
AMBRA1, AMOTL1, ANAPC13, ANGPTL1, ANKIB1, ANKRD12, ANKRD17, ANKRD28, ANKRD40, ANKRD44, ANKRD49, ANKRD55-AS1, ANKUB1, ANO6, ANP32AP1, ANP32E, ANTXR2, ANXA1, ANXA3, AOPEP, AP000254.2, AP000692.2, AP000769.2, AP000821.1, AP001021.3,
AP001172.1, AP001172.2, AP001970.1, AP002770.1, AP002907.1, AP003174.1, AP003680.1, AP005432.1, AP1M1, AP4S1, APBB2, APOLD1, APOO, AQP4-AS1, AQP7, ARAF, ARG2, ARGLU1, ARHGAP15, ARHGAP21, ARHGAP32, ARHGEF3, ARHGEF7, ARID1A, ARID1B,
ARID5B, ARIH1, ARIH2, ARL14, ARMC8, ARNT, ARPP19, ARRDC3, ARRDC3-AS1, ASB5, ASCC1, ASF1A, ASPH, ATF5, ATF6, ATF6-DT, ATF7IP, ATG10, ATG12, ATG5, ATL2, ATOH1, ATP11C, ATP13A3, ATP1A1,
ATP2B1, ATP2C1, ATRX, ATXN10, ATXN7L1, AURKAIP1, AUTS2, AZI2, B3GALT2, B3GNT5, B4GALT6, BACH2, BAHCC1, BARD1, BARX2, BAZ2B, BAZ2B-AS1, BBOX1-AS1, BBX, BCAP29, BCAR3, BCAS3, BCAT1, BCL2, BCL9,
BCO1, BCRP3, BEST1, BFSP1, BHLHE40, BHLHE41, BICD1-AS1, BLMH, BLOC1S5, BLOC1S5-TXNDC5, BLVRA, BMF, BMI1, BMPR1B, BNC2, BOLA1, BPIFC, BPTF, BRCA2, BRD2, BRI3BP, BRINP2, BRPF3, BRWD1, BTBD3,
BX284668.6, BZW2, C12orf75, C17orf75, C18orf32, C1D, C1orf185, C1orf198, C21orf58, C2CD3, C2CD5, CA13, CA5B, CABLES1, CACNA1A, CACNA1D, CADM1, CADM1-AS1, CALD1, CALHM4, CALM1, CAMSAP2, CAPZA2, CARF, CARHSP1,
CARHSP1-DT, CASC18, CASC2, CASK, CASP10, CASP8, CBFA2T2, CBFB, CBX1, CBX3, CBX5, CCBE1, CCDC159, CCDC18, CCDC192, CCDC33, CCDC34, CCDC77, CCDC82, CCDC85C, CCNB1IP1, CCND3, CCNL1, CCNYL1, CCPG1,
CCSAP, CCT6B, CD24, CD55, CDC14B, CDC42BPA, CDC42P1, CDC50A, CDC73, CDCA7L, CDH17, CDH26, CDH3-AS1, CDIN1, CDIP1, CDK1, CDK17, CDK2AP1, CDK6, CDKAL1, CDKL1, CDKL5, CDKN2B, CELF1, CELF2,
CENPK, CENPU, CENPW, CEP120, CEP126, CEP162, CEP170, CEP250, CEP76, CETN3, CETN3-AS1, CFAP107, CFDP1, CFI, CFL1P1, CFL2, CFLAR, CHAF1A, CHD2, CHD3, CHD7, CHEK2, CHN1, CHN2, CHRNA9,
CIRBP, CLASP1, CLASP2, CLCN3, CLDN7, CLIP1, CLN3, CLN8, CLPB, CLTC, CLTCL1, CLUL1, CLYBL, CMAHP, CMKLR2, CMTM6, CNIH4, CNKSR3, COBLL1, COL17A1, COL19A1, COL4A5, COL4A6, COL6A5, COL8A1,
COMMD1, COMMD3, COMMD3-BMI1, COMMD4, COMMD6, COPB2, COPS4, COPS5, COQ5, CORO1C, COX11, COX20, COX7A2L, CPEB4, CPNE8, CPS1, CPSF2, CPVL, CREB1, CREB3L2-AS1, CREB5, CREBL2, CREM, CRYZ, CRYZL1,
CSGALNACT1, CSGALNACT1-AS1, CSNK2A1, CSRNP3, CSTPP1, CTNNA1, CTNNAL1, CTNNB1, CTNNBIP1, CTSC, CTTNBP2, CUX1, CUZD1, CYP19A1, CYP27A1, CYP2R1, CYP4X1, CYTH1, CYTIP, DAAM1, DACH1, DAGLB, DAPP1, DAZAP1, DCAF6,
DCAF8, DCAF8-DT, DCK, DCP1B, DCTN6, DCUN1D5, DDB1, DDIT4, DDX18P2, DDX39B, DDX47, DDX51, DEGS1, DELEC1, DENND2B, DENND4C, DENND5B, DEPDC4, DEPP1, DERL1, DGLUCY, DHRS3, DHX15, DHX29, DICER1,
DIPK1A, DIS3L, DISC1, DLC1, DLEU2, DLG1, DLST, DLX6, DMAC2L, DMTF1, DMXL1, DMXL2, DNAH11, DNAH12, DNAJB4, DNAJC1, DNAJC12, DNAJC18, DNAJC24, DNAJC25, DNAJC25-GNG10, DNAJC5B, DNAJC6, DNASE1, DNM1L,
DPP8, DPY19L2P3, DR1, DRC1, DROSHA, DSC2, DSE, DSP, DST, DSTN, DTNA, DTNB, DUSP14, DUSP16, DUSP6, DUT, DXO, DYM, DYNC1I1, DYNC1I2, DYRK1A, DZIP1L, EBF1, ECH1, EDRF1-DT,
EEF1A1, EEPD1, EFCAB14, EFCAB3, EFHC1, EFNA5, EGFR, EGLN1, EHBP1, EIF2S3, EIF3H, EIF4A2, EIF4G3, ELAPOR2, ELAVL2, ELF1, ELF2, ELFN1-AS1, ELMO1, ELP3, EML1, EML2, EML4-AS1, EMSY, EMX2,
EMX2OS, ENAH, ENC1, ENDOU, ENO1, ENSG00000004866, ENSG00000116652, ENSG00000119812, ENSG00000124224, ENSG00000126861, ENSG00000156273, ENSG00000159216, ENSG00000169084, ENSG00000170919, ENSG00000177337, ENSG00000177738, ENSG00000178882, ENSG00000179038, ENSG00000182621, ENSG00000200304, ENSG00000201882, ENSG00000203497, ENSG00000206417, ENSG00000206828, ENSG00000213025,
ENSG00000215905, ENSG00000217643, ENSG00000219491, ENSG00000220378, ENSG00000223745, ENSG00000223984, ENSG00000224063, ENSG00000224078, ENSG00000224136, ENSG00000224157, ENSG00000224407, ENSG00000224412, ENSG00000224727, ENSG00000225422, ENSG00000225549, ENSG00000225760, ENSG00000225885, ENSG00000226133, ENSG00000226580, ENSG00000226803, ENSG00000227227, ENSG00000227946, ENSG00000228065, ENSG00000228169, ENSG00000228242,
ENSG00000228737, ENSG00000228791, ENSG00000229016, ENSG00000229345, ENSG00000229989, ENSG00000230021, ENSG00000230428, ENSG00000230612, ENSG00000231160, ENSG00000231409, ENSG00000231764, ENSG00000231916, ENSG00000232298, ENSG00000232412, ENSG00000232518, ENSG00000232608, ENSG00000232874, ENSG00000232879, ENSG00000233117, ENSG00000233255, ENSG00000233396, ENSG00000233747, ENSG00000233806, ENSG00000233868, ENSG00000234041,
ENSG00000234397, ENSG00000234685, ENSG00000234690, ENSG00000234789, ENSG00000235121, ENSG00000235141, ENSG00000235494, ENSG00000235586, ENSG00000236056, ENSG00000236200, ENSG00000236591, ENSG00000236643, ENSG00000237021, ENSG00000237234, ENSG00000237251, ENSG00000237263, ENSG00000237329, ENSG00000237945, ENSG00000237953, ENSG00000239280, ENSG00000239552, ENSG00000241073, ENSG00000241098, ENSG00000242154, ENSG00000242162,
ENSG00000242602, ENSG00000243193, ENSG00000243300, ENSG00000244167, ENSG00000244627, ENSG00000245552, ENSG00000245694, ENSG00000247993, ENSG00000248222, ENSG00000248585, ENSG00000248807, ENSG00000249055, ENSG00000249069, ENSG00000249112, ENSG00000249293, ENSG00000249352, ENSG00000249776, ENSG00000249950, ENSG00000249981, ENSG00000250264, ENSG00000250299, ENSG00000250322, ENSG00000250362, ENSG00000250519, ENSG00000250603,
ENSG00000250629, ENSG00000251011, ENSG00000251015, ENSG00000251171, ENSG00000251526, ENSG00000251675, ENSG00000253227, ENSG00000253477, ENSG00000253552, ENSG00000253623, ENSG00000255073, ENSG00000255286, ENSG00000255471, ENSG00000255568, ENSG00000255641, ENSG00000255921, ENSG00000256155, ENSG00000256664, ENSG00000256837, ENSG00000256948, ENSG00000257097, ENSG00000257169, ENSG00000257725, ENSG00000258017, ENSG00000258384,
ENSG00000258611, ENSG00000258711, ENSG00000258957, ENSG00000259088, ENSG00000259196, ENSG00000259285, ENSG00000259348, ENSG00000259380, ENSG00000259404, ENSG00000259641, ENSG00000259750, ENSG00000260729, ENSG00000261202, ENSG00000261265, ENSG00000261348, ENSG00000261553, ENSG00000261832, ENSG00000262001, ENSG00000262703, ENSG00000262879, ENSG00000263963, ENSG00000264545, ENSG00000267239, ENSG00000267299, ENSG00000267653,
ENSG00000267691, ENSG00000267737, ENSG00000271500, ENSG00000271714, ENSG00000271849, ENSG00000272195, ENSG00000272459, ENSG00000272801, ENSG00000272888, ENSG00000272896, ENSG00000273015, ENSG00000273046, ENSG00000273062, ENSG00000273433, ENSG00000273537, ENSG00000273571, ENSG00000273596, ENSG00000273784, ENSG00000274396, ENSG00000274817, ENSG00000274864, ENSG00000275011, ENSG00000275198, ENSG00000275613, ENSG00000276100,
ENSG00000276418, ENSG00000276771, ENSG00000277129, ENSG00000277444, ENSG00000277577, ENSG00000277694, ENSG00000277752, ENSG00000277916, ENSG00000278020, ENSG00000278026, ENSG00000278039, ENSG00000278592, ENSG00000278863, ENSG00000278963, ENSG00000278977, ENSG00000278991, ENSG00000278993, ENSG00000279086, ENSG00000279137, ENSG00000279142, ENSG00000279271, ENSG00000279427, ENSG00000279576, ENSG00000279581, ENSG00000279692,
ENSG00000280187, ENSG00000280229, ENSG00000280265, ENSG00000280329, ENSG00000280414, ENSG00000280453, ENSG00000280987, ENSG00000281446, ENSG00000282988, ENSG00000283101, ENSG00000283156, ENSG00000283472, ENSG00000283485, ENSG00000283623, ENTREP1, EPAS1, EPB41, EPB41L2, EPC1, EPCAM, EPCIP-AS1, EPHA4, EPHA6, EPM2A, EPRS1,
EPS15-AS1, EPS8, ERAP1, ERC1, ERCC1, ERG, ERGIC2, ERMAP, ESCO2, ESM1, ETHE1, ETS1-AS1, ETV4, ETV5, ETV6, EVL, EWSAT1, EXOC4, EXOC6B, EXPH5, EXTL2, EXTL3, EXTL3-AS1, EYA1, EYA3,
EYA4, F2RL2, FAABTP, FABP2, FAM13A, FAM13B, FAM169A, FAM174B, FAM193B, FAM204A, FAM229B, FANK1, FANK1-AS1, FAS, FAT3, FAT4, FBLN1, FBXL17, FBXL20, FBXO27, FBXO7, FBXW7, FCGR2A, FCHSD2, FDFT1,
FDPS, FEM1B, FER, FERMT2, FEZF1, FEZF1-AS1, FGD4, FGF5, FGGY, FGL1, FHIP1A, FHL1, FILIP1, FIRRE, FKBP7, FLVCR1, FMN1, FNDC3A, FNDC3B, FOCAD, FOXA1, FOXB1, FOXC1, FOXG1, FOXI3,
FOXJ3, FOXN3, FOXO1, FOXP1, FOXP2, FRAS1, FREM2, FRMD6, FRRS1, FRYL, FSAF1, FSBP, FSTL4, FTO, FUZ, FZD3, G2E3, G3BP2, GABARAP, GABARAPL1, GADD45A, GADD45B, GADL1, GALK2, GALNT5,
GALNTL5, GAN, GAPDHP22, GART, GAS2L3, GAS6, GATA6, GATA6-AS1, GATB, GBA1, GBE1, GC, GCNT2, GDE1, GDF5, GDPD2, GEMIN8, GIHCG, GINM1, GIT2, GJA1, GJC1, GLI3, GLO1, GLRX,
GLRX3, GLUL, GMDS, GMNC, GMNN, GNAL, GNAS, GNB4, GNG12-AS1, GNG5, GNPNAT1, GNRH1, GOLGA4-AS1, GPBP1, GPC5, GPC5-AS1, GPM6B, GPR107, GPR146, GPR160, GPR18, GPR183, GPRC5C, GPSM2, GREB1,
GREB1L, GREM2, GRHL1, GRHL3, GRID1-AS2, GSAP, GSPT1, GSTCD, GTF2F2, GTF2H4, GTPBP2, GTSF1, GUCY1A1, GULP1, H1-2, H1-4, H2AC11, H2AC13, H2AC21, H2AC25, H2AC4, H2AC6, H2AC7, H2BC13, H2BC4,
H2BC5, H2BC7, H3-3A, H3C4, H3C9P, H4C11, H4C3, HADHA, HADHB, HAS2, HAT1, HAUS5, HAUS5-DT, HBP1, HCAR3, HCG11, HEATR5A-DT, HECTD1, HELLS, HERC4, HERC5, HERPUD1, HES4, HEXA, HEXA-AS1,
HEY2, HEY2-AS1, HIF1A-AS3, HIGD2B, HIKESHI, HIPK3, HIST1H3B, HIVEP1, HIVEP3, HJV, HLA-DMA, HLA-DQA1, HLA-DQB1, HM13-AS1, HMBS, HMGA2, HNRNPA2B1, HNRNPC, HNRNPD, HNRNPH1, HNRNPR, HNRNPU, HOMER1, HOTAIR, HOTAIRM1,
HOXA-AS3, HOXA10, HOXA10-HOXA9, HOXA11-AS, HOXA3, HOXA4, HOXA5, HOXA7, HOXA9, HOXB-AS1, HOXB-AS3, HOXB3, HOXB4, HOXB5, HOXB6, HOXB7, HOXB8, HOXB9, HOXC-AS1, HOXC4, HOXC6, HOXC9, HOXD11, HOXD3, HP1BP3,
HS3ST3B1, hsa-mir-423, HSPA4L, HSPBAP1, HSPD1, HTR3B, HUWE1, HYI, HYI-AS1, IBA57-DT, IBTK, ICA1L, ID2, IDE, IDH3A, IER2, IFI44L, IFITM1, IFRD1, IFT74, IFT74-AS1, IGF1R, IGF2BP2, IGF2BP3, IGFL4,
IKBIP, IKBKB-DT, IL17D, IL4I1, IL6ST, ILF2, IMP3P2, IMPG2, ING3, INHBA, INO80D, INPP4B, INSM1, INTS11, INTS3, IPCEF1, IPO5, IPO8, IQCH-AS1, ISG15, ITGA1, ITGB1-DT, ITPKB, ITPR1, ITPRID2,
ITPRIP, ITSN1, JADE1, JADE2, JARID2-AS1, JAZF1, JCAD, JMJD1C, JPH1, JTBP1, KANSL1-AS1, KBTBD11-OT1, KBTBD2, KCNJ5-AS1, KCNK1, KCTD15, KCTD3, KCTD6, KDELR2, KDM1A, KDM3B, KDM4B, KDSR, KGD4, KIAA0319,
KIAA0825, KIAA1217, KIF23-AS1, KIFC3, KLF14, KLF2-DT, KLF5, KLF6, KLF9, KLHDC2, KLHL25, KLHL25P1, KLHL8, KLKB1, KLRC2, KLRK1, KLRK1-AS1, KMT2E, KNL1, KREMEN1, KRT13, KRT18P12, KRT19P2, KTN1, LAMA3,
LAMA4, LAMC1, LAMP1, LAMTOR5-AS1, LBR, LCOR, LCP1, LEF1, LEF1-AS1, LEMD1, LENG8, LGALS3BP, LGALS8, LGR4, LGR5, LIFR, LIG1, LIMA1, LIMCH1, LIMS1-AS1, LIN28B, LIN28B-AS1, LINC00184, LINC00330, LINC00382,
LINC00467, LINC00486, LINC00629, LINC00662, LINC00687, LINC00690, LINC00703, LINC00705, LINC01003, LINC01010, LINC01011, LINC01089, LINC01091, LINC01116, LINC01132, LINC01144, LINC01275, LINC01339, LINC01363, LINC01392, LINC01411, LINC01465, LINC01549, LINC01551, LINC01564,
LINC01592, LINC01605, LINC01619, LINC01625, LINC01767, LINC01775, LINC01780, LINC01960, LINC01999, LINC02044, LINC02076, LINC02202, LINC02205, LINC02265, LINC02288, LINC02366, LINC02381, LINC02410, LINC02532, LINC02609, LINC02614, LINC02620, LINC02739, LINC02815, LINC02831,
LINC02846, LINC02983, LINC02987, LINC03033, LIPH, LMF1, LMNTD1, LMO4, LNC-LBCS, LNPK, LNX1, LOC100421775, LOC101926964, LOC101927018, LOC101927259, LOC101927377, LOC101927609, LOC101928782, LOC101928894, LOC102546299, LOC102723834, LOC105274304, LOC105370103, LOC105370109, LOC105370489,
LOC105371083, LOC105372143, LOC105372558, LOC105372703, LOC105373496, LOC107984643, LOC107984948, LOC107986768, LOC124900193, LOC124900198, LOC124900369, LOC124902629, LOC124902923, LOC124903667, LOC124904242, LOC124904686, LOC124904769, LOC392266, LOC646012, LONRF1, LOX, LPP, LPXN, LRCH1, LRIG3,
LRIG3-DT, LRMDA, LRP1B, LRPPRC, LRR1, LRRC17, LRRC27, LRRC31, LRRC37A5P, LRRC49, LRRCC1, LRRFIP2, LSM14A, LSM4, LTBP1, LUC7L2, LURAP1L-AS1, LY6K, LY6S-AS1, LYPD1, LYRM1, MAB21L3, MACROH2A1, MAD1L1, MADD,
MAF, MAGI1, MAGOHB, MALAT1, MAN1C1, MAN2A1, MANBA, MANEA, MANSC4, MAP1LC3B, MAP2K5, MAP2K6, MAP3K4, MAP3K7, MAP3K8, MAP4K5, MAP7, MAPK14, MAPK4, MAPK6, MAPK8, MAPKAP1, MARCHF10, MARCHF6, MARCKS,
MARK1, MARK2, MASCRNA, MASP1, MAST2, MAST4, MAT2B, MATR3, MAZ, MBNL1, MBNL1-AS1, MBP, MCC, MCCC2, MCF2L, MCM3, MDK, MDM2, MECOM, MED25, MEF2C, MEF2C-AS1, MEIS1, MEIS2, MEOX1,
MESD, METAP1D, METAP2, Metazoa_SRP, METTL15, METTL5, METTL8, METTL9, MFSD6, MGAT4A, MIA2, MICAL2, MICALL1, MICOS10-DT, MIDEAS, MIDEAS-AS1, MIER1, MIR1245B, MIR1273C, MIR1537, MIR17HG, MIR194-1, MIR301A, MIR30A, MIR3123,
MIR320C1, MIR3921, MIR3926-2, MIR4288, MIR4289, MIR4295, MIR4477A, MIR449C, MIR4501, MIR4521, MIR454, MIR4666A, MIR4714, MIR4715, MIR4733HG, MIR4742, MIR4797, MIR4799, MIR4999, MIR5087, MIR5188, MIR548Z, MIR5689HG, MIR6077, MIR615,
MIR620, MIR626, MIR6512, MIR6731, MIR6768, MIR759, MIR99AHG, MKLN1, MLC1, MLLT3, MME, MN1, MNAT1, MORC3, MORF4L1, MPC2, MPP1, MPP7, MPPE1, MRGBP, MRPL36, MRPL41, MRPL57, MRPL57P3, MRPS15,
MRPS18C, MRPS9, MRTFA, MRTFB, MT-ND6, MT-TE, MT-TT, MTA3, MTAP, MTARC1, MTCO3P12, MTF2, MTHFD2L, MTIF3, MTMR3, MTND4P6, MTND5P11, MTRES1P1, MTREX, MTRFR, MTUS1, MXI1, MXRA7, MYB, MYNN,
MYO10, MYO1B, MYO1D, MYOF, MYOT, MYPN, NAA15, NAA16, NAALADL2, NAB1, NABP1, NACA, NAP1L1, NAP1L4, NAV2, NBEAL1, NBN, NCAM1, NCAM1-AS2, NCAPG2, NCK1, NCOA2, NCOA7, NCOA7-AS1, NCOR2,
NDUFB8P1, NDUFS7, NDUFV2, NEDD4, NEK2, NEK8, NET1, NEXN-AS1, NFAT5, NFATC1, NFATC3, NFE2L2, NFIA, NFIA-AS1, NFIB, NFIB-AS1, NFKB1, NFS1, NHSL1, NIN, NIPAL2, NIPBL, NIPSNAP2, NKIRAS1, NKX2-4,
NLN, NME5, NMI, NMRAL2P, NMT2, NOC4L, NOP58, NPHP3, NPLOC4, NPM1, NPM2, NPNT, NPTX2, NQO2, NR2C2, NR2F1, NR2F2, NR2F2-AS1, NR3C1, NRAL, NRARP, NRAS, NRBP1, NRCAM, NRDC,
NRG4, NRIP3-DT, NRP1, NRP2, NSRP1, NSUN4, NT5C3A, NUAK1, NUCB2, NUDT18, NUDT4, NUDT9, NUP214, NUP54, NUP62, NVL, NXN, NXPE1, NXT1, OAT, ODAD2, OGFRL1, OLA1P2, OPA1, OR2I1,
OR4G3P, OSBPL8, OSBPL9, OSGIN2, OTUD3, OTULINL, OXCT1, OXR1, PABPC1, PACS1, PAK1, PALLD, PAM, PAMR1, PANK1, PANK2, PAPLN, PAPOLA, PARN, PAXBP1, PBX1, PBX3, PCBP1-AS1, PCCA, PCDH18,
PCDH7, PCF11, PCM1, PCNP, PDCL, PDCL3P6, PDE4B, PDE4D, PDE7B, PDE8B, PDHA1P1, PDIA5, PDK3, PDLIM5, PDZD2, PDZRN3, PELI2, PFDN1, PFN2, PHACTR2, PHACTR3, PHACTR4, PHF10, PHF12, PHF3,
PIK3R4, PIM1, PIP4K2B, PIP4P2, PIPOX, PISD, PITPNA, PIWIL2, PJVK, PKD2L2, PKIA, PKIB, PKIG, PKM, PKP2, PLA2G4A, PLAC8, PLAGL1, PLAU, PLAUR, PLCE1, PLD1, PLEKHA2, PLEKHA5, PLEKHF1,
PLEKHG1, PLEKHG7, PLK4, PLOD2, PLPP1, PLPP3, PLS3, PM20D2, PMAIP1, PMCH, PMVK, PNPLA7, PNRC1, PNRC2, POFUT3, POGZ, POLA1, POLDIP3, POLG2, POLR2B, POLR2M, POLR3A, POM121, POU6F2-AS1, PPARGC1A,
PPHLN1, PPIC, PPM1A, PPP1CC, PPP1R12A, PPP1R1A, PPP2CA, PPP2R2A, PPP3CB-AS1, PPP3CC, PPP3R1, PPP4R3A, PPP6R3, PPT2, PPT2-EGFL8, PPTC7, PRCP, PRDX1, PRDX3, PRICKLE1, PRICKLE2-AS3, PRKAA2, PRKAB1, PRKAR1A, PRKCE,
PRKCH, PRKD3, PRKG1, PRNP, PROCR, PROSER1, PROSER2, PRPSAP2, PRRT1, PRSS23, PSMB6, PSMC6, PSMD14, PSMG1, PSORS1C1, PTCH1, PTENP1, PTK2, PTPA, PTPN13, PTPN2, PTPRG, PTPRK, PUM1, PUM2,
QKI, R3HDM2, RAB11B, RAB11B-AS1, RAB11FIP4, RAB2A, RAB31, RAB4A, RAB6C-AS1, RABGAP1L, RAD17, RAD21, RAD21-AS1, RAD23B, RAD51B, RAD52, RAI14, RANBP1, RANBP3L, RAP2C-AS1, RAPGEF4, RAPGEF6, RARB, RASAL2, RASEF,
RBBP6, RBBP7, RBFOX2, RBIS, RBL1, RBM12B, RBM12B-AS1, RBM17, RBM26, RBM27, RBM27-POU4F3, RBM39, RBM4, RBM47, RBMS1, RBMX, RBPJ, RC3H2, RCAN1, RCAN2, RCCD1, RCOR1, REPIN1, RERE, REST,
REV1, REV3L, REXO2, RFESD, RFFL, RFTN1, RFWD3, RFX1, RGMB, RGMB-AS1, RGS12, RGS16, RGS20, RHOBTB3, RHOT1, RIMS2, RIPK4, RIT1, RMDN3, RMI2, RN7SKP30, RN7SL108P, RN7SL346P, RN7SL442P, RN7SL446P,
RN7SL473P, RN7SL738P, RN7SL749P, RN7SL788P, RNA5SP277, RNA5SP362, RNA5SP481, RNF10, RNF145, RNF207, RNF212B, RNF217, RNF217-AS1, RNF43, RNU1-19P, RNU2-17P, RNU4-1, RNU4-2, RNU4-75P, RNU4ATAC16P, RNU5A-8P, RNU5B-1, RNU5E-6P, RNU5E-9P, RNU5F-1,
RNU6-1034P, RNU6-1039P, RNU6-107P, RNU6-1109P, RNU6-1121P, RNU6-1196P, RNU6-1201P, RNU6-1214P, RNU6-1234P, RNU6-1322P, RNU6-1338P, RNU6-202P, RNU6-218P, RNU6-321P, RNU6-360P, RNU6-401P, RNU6-413P, RNU6-532P, RNU6-563P, RNU6-745P, RNU6-784P, RNU6-85P, RNU6-87P, RNU6-920P, RNU6-925P,
RNU6ATAC34P, RNU6ATAC39P, RNU7-11P, RNU7-25P, RNU7-26P, RNVU1-22, RNVU1-3, RNVU1-34, RNVU1-4, ROCK1, ROCK2, ROR1-AS1, RPAP2, RPF1, RPH3AL, RPL19P14, RPL21P92, RPL27, RPL32P1, RPL34P28, RPL36AP41, RPL39, RPL7AP26, RPL7AP48, RPL7L1P8,
RPL7P30, RPL9P32, RPN2, RPS10, RPS10-NUDT3, RPS12P7, RPS15AP29, RPS17P12, RPS17P6, RPS20P29, RPS24P12, RPS26, RPS27P30, RPS29, RPS4XP11, RPS5P5, RPS6KA3, RPSAP52, RSRC1, RSRC2, RTN4, RUFY1, RUFY2, RUFY3, RUNX2,
S1PR1, SACM1L, SAMD11, SAMD13, SART3, SATB1, SCAPER, SCAT2, SCDAL, SCG5, SCML4, SCN8A, SCO1, SCUBE2, SDC3, SDCBP2, SDCCAG8, SDE2, SDK1-AS1, SDK2-AS1, SEC24D, SEM1, SEMA3C, SEMA6A, SEMA6A-AS1,
SEMA6D, SEMA6D-AS2, SENP6, SENP8, SEPHS1, SEPTIN7P2, SERPINF1, SERTAD4, SESN1, SESN3, SETD2, SETD5, SF3A3, SFRP5, SGK1, SGK3, SGMS1, SGPL1, SH2D4A, SH3BGRL3, SH3BP4, SH3GLB1, SH3KBP1, SH3RF1, SH3RF2,
SHC4, SHLD2, SHROOM3, SHTN1, SIAH1, SIM2, SIN3B, SINHCAF, SIPA1L1-AS1, SIRAL2, SIX1, SKA2, SKAP1, SKAP2, SKIDA1, SKP1, SLAIN2, SLC11A2, SLC13A4, SLC17A1, SLC17A5, SLC1A3, SLC22A20P, SLC26A7, SLC30A10,
SLC33A1, SLC35D1, SLC35F1, SLC38A2, SLC38A2-AS1, SLC38A4-AS1, SLC38A9, SLC41A2, SLC49A4, SLC6A12, SLC7A11, SLC7A2, SLC7A2-IT1, SLC7A6, SLC7A8, SLC9D1, SLCO3A1, SLF1, SLIT2-IT1, SLU7, SMAD1, SMAD3, SMAD4, SMAD7, SMARCA2,
SMARCB1, SMC3, SMC4, SMCHD1, SMG5, SMG8, SNAP23, SNAPC5, SNCAIP-AS3, SNHG16, SNORA47, SNORA69, SNORA73B, SNORA74B, SNORA75, SNORA79, SNORA80D, SNORD14, SNORD21, SNORD38D, SNORD61, SNORD70B, SNRPA1, SNX16, SNX27,
SNX29, SNX29P2, SNX9, SOCS6, SON, SORBS3, SOS1, SOWAHA, SOX2, SOX6, SPAG9, SPATA13, SPATS2, SPATS2L, SPEN, SPIRE1, SPOCK1, SPOP, SPPL3, SPRED2, SPTLC1P1, SRBD1, SRD5A3, SRD5A3-AS1, SREK1,
SRFBP1, SRI, SRP68, SRPK2, SRSF10, SRSF11, SRSF7, SSBP1, SSBP2, SSR4P1, ST13, ST7-AS1, ST7-OT4, ST7L, STAG2, STAMBPL1, STAT3, STAU2-AS1, STEAP2, STEAP2-AS1, STK38L, STK39, STMND1, STOML3, STON2,
STOX2, STRA6, STRBP, STX8, SUGT1P1, SUN1, SUPT16H, SUPT20H, SUV39H2, SVIL, SYNCRIP, SYNE2, SYNJ1, SYNPO, SYPL2, SYT11, SYTL5, SZRD1, TAB2, TACC1, TADA2A, TAF15, TAF8, TAF9, TANK,
TAOK3, TAP2, TARS2, TASOR, TBC1D1, TBC1D16, TBC1D2B, TBC1D31, TBC1D5, TBCA, TBK1, TBKBP1, TBL1X, TBPL1, TBX18, TCEAL8, TCEANC, TCERG1, TCF24, TCF3, TCF4, TCF7L2, TCP11L2, TECTA, TES,
TET2, TFAP2A, TFAP4, TFB1M, TGFB2, TGFB3, TGFBR3, TGIF1, TGILR, THADA, THAP10, THAP2, TIAL1, TIAM2, TIMM44, TIMM9, TIPARP, TIPRL, TLCD1, TLCD3B, TLCD5, TLE2, TLE3, TLE4, TLE6,
TLK2, TLN2, TLX1, TLX1NB, TM2D1, TM7SF3, TMBIM6, TMCO6, TMED7, TMED7-TICAM2, TMEM100, TMEM123, TMEM131L, TMEM141, TMEM165, TMEM184C, TMEM200C, TMEM260, TMEM267, TMEM50A, TMEM50B, TMEM79, TMF1, TMPOP2, TMT1A,
TNKS, TNPO1, TNRC18, TNRC6B, TNRC6C, TOB1, TOMM34, TOP6BL, TPD52, TPM1, TPM4, TPP2, TPT1, TRA2B, TRAF3IP2, TRAF3IP2-AS1, TRAPPC2, TRAPPC3L, TRAPPC4, TRD-AS1, TRDD2, TRDMT1, TRIB1, TRIDDENT, TRIM24,
TRIM38, TRIM69, TRIM9, TRIO, TRIP4, TRIP6, TRMT2A, TRPC4AP, TRPC6P5, TRPS1, TSC22D1, TSC22D3, TSC22D4, TSEN15, TSG101, TSHZ1, TSPAN12, TSPAN13, TSPYL4, TTC19, TTC23, TTC27, TTI2, TTLL8, TUBA1A,
TUBA1C, TUBB, TUBB8P1, TUBE1, TUT7, TWF1, TXNRD1, TXNRD2, TYRP1, TYSND1, U2SURP, UACA, UBAC2, UBC, UBE2E1, UBE2E3, UBE2G1, UBE2H, UBE2Q2, UBE2R2-AS1, UBE3A, UBP1, UBQLN1, UBXN7-AS1, UCHL3,
UGP2, ULK2, ULK4, UMAD1, UQCC6, URI1, USP10, USP3, USP36, USP38, USP44, USP47, USP53, USP54, USP6NL, USPL1, UST, UTS2B, VAPA, VARS2, VAV3, VCF1, VCL, VEPH1, VEZF1,
VGLL4, VIM, VIM-AS1, VLDLR-AS1, VMP1, VNN2, VPS13B, VPS29, VPS51, VTRNA1-1, VWA8, VWA8-AS1, WARS1, WDR12, WDR25, WDR26, WDR62, WDR74, WEE2-AS1, WFDC21P, WHR1, WHRN, WNK1, WNT5A, WRNIP1,
WWTR1, WWTR1-AS1, XIST, XKR9, XPO1, XPO5, XPO6, XPOT, XXYLT1, YAF2, YAP1, YARS2, YBX3, YJU2B, YWHAE, YWHAZ, Y_RNA, Z98749.1, ZAR1L, ZBED3-AS1, ZBED5, ZBTB10, ZBTB18, ZBTB20, ZBTB38,
ZBTB41, ZBTB7C, ZC2HC1C, ZC3H12C, ZCCHC14, ZCCHC2, ZCCHC7, ZCCHC8, ZDHHC2, ZEB1, ZEB1-AS1, ZEB2, ZEB2-AS1, ZFAND6, ZFC3H1, ZFHX2, ZFHX4-AS1, ZFP36L1, ZFP91, ZFX, ZFYVE16, ZIC2, ZMYND11, ZMYND8, ZNF106,
ZNF121, ZNF207, ZNF217, ZNF227, ZNF235, ZNF236, ZNF277-AS1, ZNF335, ZNF385B, ZNF410, ZNF503, ZNF503-AS1, ZNF503-AS2, ZNF510, ZNF521, ZNF608, ZNF609, ZNF767P, ZNF775, ZNF782, ZNF789, ZNF827, ZNRF2, ZZZ3
